Gene set: MP_INCREASED_MYELOID_CELL_NUMBER
Species: Mus musculus
Database: MSigDB 2026.2.Mm, Mammalian Phenotype Ontology
Description: greater than the expected number of cells of the myeloid lineage
Exact source: MP:0013663

Members (352):
Abcb4 Abcg5 Adam17 Adamtsl4 Add1 Add2 Adora3 Aftph Agbl4 Agtr1a Ahsp Akr1c19 Ampd2 Amt Ank1 Anxa7 Ap4e1 Arhgef1 Arid4a Arpc1b Asah1 Asxl1 Atad5 Atp13a3 Atp4a
Atp6v1d Babam1 Bach2 Bak1 Bcl2l11 Bcl6b Bloc1s5 Blvra Bmal1 Bnip3l Bpgm Brcc3 C1ql4 C3 Casp8 Cbfa2t3 Cbfb Cbl Ccdc183 Ccdc88b Cd47 Cd55b Cd59a Cd59b Cdc20b
Ces2f Cfb Cfh Chordc1 Chrnb2 Cldn13 Clec10a Clec4g Clic1 Col4a5 Copg1 Coro1c Cpox Cps1 Ctnna2 Ctnnbip1 Cxcr2 Cyb561 Cyp19a1 Dbndd2 Dcc Dcdc2b Dck Dhx15 Dido1
Dmd Dmtn Dnttip1 Dock6 Dpp9 E2f4 Eftud2 Egln1 Eme1 Ep300 Epas1 Epb41 Epb42 Epor Erap1 Ercc5 Ermn Esr2 Evl Exoc6 Fam107b Fam110b Fam163a Fam221a Fam76b
Fam83g Fancd2 Fbxo4 Fbxo42 Fbxo7 Fech Fes Fgf2 Flt3 Foxn2 Foxo3 Ftl1 Ftx Gdap2 Ggct Gls2 Gm5127 Gpalpp1 Gpi1 Gpr146 Gpr183 Gprc5c Gpx7 Gt(ROSA)26Sor Hba-a1
Hba-x Hbq1a Hbs1l Hexb Hipk3 Hk1 Hmbs Hmga1 Hmgb3 Hprt1 Hyal2 Id1 Ifng Igf2bp3 Ikzf1 Ints3 Irag1 Irf2bp2 Irgq Itgb2 Itgb3 Jak1 Jak2 Kcne2 Kctd11
Keg1 Kel Kit Kitl Klf1 Klf3 Klhl42 Kmt2a Kras Lair1 Lama4 Lcat Lcn2 Ldha Lgmn Lig1 Lin54 Lmod3 Lpcat2 Lrba Lrfn2 Lrfn5 Lrrc38 Luc7l Luc7l3
Ly6a Lyn Macroh2a1 Man2a1 Mccc2 Mcm3 Mcm4 Mdm4 Mgat2 Mir144 Mir146 Mir451a Mmaa Mpl Mtpap Muc6 Myb Mybbp1a Myh1 Myo1e Mysm1 Nckap1l Nfe2l2 Nfkb1 Ninl
Nlrp3 Nmnat3 Nosip Npm1 Npr3 Nqo2 Nsun2 Ociad1 Pacsin2 Paip1 Pdgfb Pf4 Pfkm Phkg2 Pi4ka Picalm Piezo1 Pik3c2a Pklr Pla2g4a Plek2 Pole4 Polg Postn Ppm1d
Ppp4r1 Prdx1 Prdx2 Prkaa1 Prkab1 Prkag1 Prkcd Prkdc Prkg1 Ptpn11 Pus1 Pwwp3a Rab3c Rab3il1 Rab5a Rac1 Rad1 Rad54l2 Raph1 Rasa3 Relb Rhbdf1 Rnaseh2a Rnf20 Rragc
Rrm2b Rtbdn Runx1 Rxfp2 Rxylt1 Scarb2 Scmh1 Sesn1 Setd6 Sf3b1 Sfxn1 Sgpl1 Sgsh Sh2b3 Sidt2 Slc11a2 Slc19a2 Slc20a1 Slc28a1 Slc29a3 Slc40a1 Slc46a3 Slc48a1 Slc4a1 Slc4a4
Slfn14 Slx4 Smap1 Smc6 Snrnp40 Socs3 Spta1 Sptb Stau2 Steap3 Sting1 Stx2 Suz12 Svep1 Syngr2 Tcim Tent5a Tent5c Tet2 Tfrc Thbs2 Tial1 Tinf2 Tiparp Tmcc2
Tmem212 Tmem72 Tmprss6 Tnfaip3 Tpgs2 Tpi1 Tpmt Tppp Trp73 Trpm7 Trub1 Tsc22d3 Tspan33 Tspo2 Tstd1 Ttc39b Ttc39c Ttc7 Tusc2 Txnl1 Ubac1 Uckl1 Ucp1 Ulk1 Unc93b1
Unk Urah Uros Usp32 Usp33 Vegfb Vhl Wars1 Wdr45 Wdr53 Xpo7 Ydjc Zc3h12a Zc3h12c Zdhhc23 Zfand2b Zfp219 Zfp276 Zfp36 Zfp532 Zfp689 Zfp760 Zfp950 Zfpm1 Zmynd12
Zranb1 Zswim1
